# methylmalonyl-CoA epimerase activity

Organism: Gallus gallus
Source: Gene Ontology annotations
Aspect: molecular function
Evidence codes: IBA biological aspect of ancestor; IEA electronic annotation

Catalysis of the reaction: (R)-methylmalonyl-CoA = (S)-methylmalonyl-CoA.

Genes annotated directly (1):
- MCEE (methylmalonyl-CoA epimerase): enables, IEA; IBA

Identifier: GO:0004493
Parent terms: is a racemase and epimerase activity
